Disease: syndromic X-linked intellectual disability 14
Species: Xenopus tropicalis
Database: Alliance of Genome Resources disease annotations
Description: A syndromic X-linked intellectual disability characterized by mild to severe intellectual disability, autistic features, slender build, poor musculature, long, thin face, high-arched palate, high nasal bridge, and pectus deformities that has material basis in mutation in the UPF3B gene on chromosome Xq24.
Identifier: DOID:0060821
Synonyms: MRXS14; syndromic X-linked intellectual developmental disorder 14; syndromic X-linked mental retardation 14
Parent terms: is a syndromic X-linked intellectual disability
Evidence codes: IEA electronic annotation

Associated genes (1):
- upf3b (UPF3B, regulator of nonsense mediated mRNA decay): implicated via orthology, IEA based on UPF3B (Hsa)
